Organism: Homo sapiens
Source: Enrichr library Rare Diseases AutoRIF Gene Lists
Set type: genes associated with a disease
Resource: https://amp.pharm.mssm.edu/geneshot/

Genes (107):
ACE, ADRB1, AKAP9, ANK2, APCS, ATP1B1, BAD, BID, C3, CA2, CACNA1C, CAD, CALM1, CALM2, CASQ2, CAV1, CAV3, CAVIN1, CD4, CFP, CIC, CNOT1, COIL, CYP1A2, CYP2D6,
CYP3A4, CYP3A5, DBP, ERG, FBN1, GAN, HBA1, HCN4, HP, HRAS, IGF2, IK, INA, ITCH, KCNA1, KCNA5, KCND2, KCNE1, KCNE2, KCNE3, KCNH1, KCNH2, KCNH6, KCNJ2, KCNJ5,
KCNQ1, KCNQ2, KCNQ3, KCNQ4, KCNV2, KIN, KIT, KL, KLF4, KY, LTK, MAL, MARS1, MSN, MVP, MYBPC3, MYC, MYH7, MYLK2, NAV1, NDRG4, NEDD4, NEDD4L, NODAL, NOS1,
NOS1AP, PAH, PIP, PKP2, PLN, PRKCA, PRKN, PTS, PVR, REN, RHO, RYR1, RYR2, RYR3, SCD, SCN10A, SCN1B, SCN4A, SCN4B, SCN5A, SMS, SNTA1, SOX2, SPR, SRI,
TERT, TG, TLE5, TMEM70, TPTE, TRPM4, UBC

Gene list: Long QT syndrome 4
